# N-sulfoglucosamine-3-sulfatase activity

Organism: Danio rerio
Source: Gene Ontology annotations
Aspect: molecular function
Evidence codes: IEA electronic annotation

Catalysis of the hydrolysis of the 3-sulfate groups of the N-sulfo-D-glucosamine 3-O-sulfate units of heparin.

Genes annotated directly (1):
- arsg (arylsulfatase G): enables, IEA

Identifier: GO:0033889
Parent terms: is a sulfuric ester hydrolase activity
